Cytochrome-c Oxidase Deficiency
Homo sapiens, Enrichr library DisGeNET

Set type: genes associated with a disease
Resource: https://www.disgenet.org

Genes (47):
- FARS2 (phenylalanyl-tRNA synthetase 2, mitochondrial)
- COX19 (cytochrome c oxidase assembly factor COX19)
- SCO2 (synthesis of cytochrome C oxidase 2)
- COX4I1 (cytochrome c oxidase subunit 4I1)
- LRPPRC (leucine rich pentatricopeptide repeat containing)
- COX4I2 (cytochrome c oxidase subunit 4I2)
- SOD1 (superoxide dismutase 1)
- SURF1 (SURF1 cytochrome c oxidase assembly factor)
- COX5A (cytochrome c oxidase subunit 5A)
- MT-TA (mitochondrially encoded tRNA alanine)
- COX15 (cytochrome c oxidase assembly factor COX15)
- TACO1 (translational activator of cytochrome c oxidase I)
- CEP89 (centrosomal protein 89)
- UCN (urocortin)
- COX20 (cytochrome c oxidase assembly factor COX20)
- MT-CO1 (mitochondrially encoded cytochrome c oxidase I)
- COX6A1 (cytochrome c oxidase subunit 6A1)
- PINK1 (PTEN induced kinase 1)
- COX8A (cytochrome c oxidase subunit 8A)
- SCO1 (synthesis of cytochrome C oxidase 1)
- COA3 (cytochrome c oxidase assembly factor 3)
- PET100 (PET100 cytochrome c oxidase chaperone)
- COX6B1 (cytochrome c oxidase subunit 6B1)
- COX14 (cytochrome c oxidase assembly factor COX14)
- CCS (copper chaperone for superoxide dismutase)
- COA7 (cytochrome c oxidase assembly factor 7)
- COA5 (cytochrome c oxidase assembly factor 5)
- OPA1 (OPA1 mitochondrial dynamin like GTPase)
- CPOX (coproporphyrinogen oxidase)
- FASTKD2 (FASTK mitochondrial RNA regulator 2)
- ETHE1 (ETHE1 persulfide dioxygenase)
- MT-TS1 (mitochondrially encoded tRNA serine 1 (UCN))
- PTGS2 (prostaglandin-endoperoxide synthase 2)
- MRRF (mitochondrial ribosome recycling factor)
- PTGS1 (prostaglandin-endoperoxide synthase 1)
- COX6A2 (cytochrome c oxidase subunit 6A2)
- COA8 (cytochrome c oxidase assembly factor 8)
- COX7A1 (cytochrome c oxidase subunit 7A1)
- COX16 (cytochrome c oxidase assembly factor COX16)
- MRPL44 (mitochondrial ribosomal protein L44)
- MT-CO2 (mitochondrially encoded cytochrome c oxidase II)
- CHKB (choline kinase beta)
- PET117 (PET117 cytochrome c oxidase chaperone)
- MT-TN (mitochondrially encoded tRNA asparagine)
- COX10 (cytochrome c oxidase assembly factor heme A:farnesyltransferase COX10)
- COA6 (cytochrome c oxidase assembly factor 6)
- MT-CO3 (mitochondrially encoded cytochrome c oxidase III)
